# TMF1 (TATA element modulatory factor 1)

Organism: Homo sapiens
Source: ChEA3 tissue library, other lower GI
Content: genes co-expressed with the factor in samples of this tissue

Co-expressed genes (300):
ROCK1, HYCC2, WDR89, CREB1, EIF2AK3, ZNF28, RMDN2, BCLAF3, PGGT1B, CSNK1A1, MOB1A, ZNF256, CCSAP, ARK2N, ZNF845, ANKRD18EP, DENND6A, KLRA1P, SMURF2, RASGRP1, ZNF322, TAOK1, FAM149B1, PEX1, INO80D,
API5, LL22NC03-80A10.6, EPB41L5, RNF14, XX-CR54.1, ZNF137P, TTBK2, OBI1, RBM12B, DPY19L4, ZNF761, HNRNPU, ZNF23, ZNF140, RP5-1021I20.4, MOSMO, KLRC4-KLRK1, DNAJB14, CTD-2331H12.8, ZDHHC20, IFT70A, ZNF518A, GPATCH2L, MFAP3, GOLM2,
DONSON, ALG1L2, ANKRD6, UHRF2, RAB40A, ADCY10P1, LDHAL6FP, SEC22B, VDAC1P8, PFN1P2, ZNF816, ALG10, WRN, SNX16, RCAN3, ZNF564, SNX18P3, RP11-1023L17.1, RAB11FIP2, B4GALT6, SHLD2, GRPEL2, ZNF468, ANKEF1, ATOSA,
HERC5, STXBP5, PLEKHA2, BMS1P22, ACBD3, PLA2R1, TMEM260, C21orf91, ZNF267, RPS6KB1, SMG1P2, MIER3, OR2C3, ARHGAP42, TLCD4-RWDD3, BEND3, SLC30A5, ITFG1, STX6, ALG10B, PAXBP1, CTD-2083E4.5, NPM1P37, STAT4, C3orf38,
ZNF75D, ZNF736, RAB18, PTEN, MORC3, PLGLB1, TAF1, ZNF808, RP11-504P24.3, ZNF702P, SYNJ2BP, CPEB2, ARAP2, RP11-266K4.1, TAF5L, TAB3, NAB1, IFT70B, ZNF417, PUS7L, SPTLC1, RP5-1173I20.1, RPRD1A, ZFP90, CC2D2B,
GNPNAT1, USP31, THUMPD3, RIC1, NPIPB9, CYLD, METTL15, KANSL1L, ZNF549, ADO, AASDHPPT, ANKRD20A19P, TEX21P, ZBTB44, ZNF441, IMPA1, GABPA, ZBTB1, UBE3A, ZNF721, ERCC8, TPTE2P2, TMOD3, FBXW11, ORC3,
ZNF780B, PARP8, RP11-815J4.6, UBE2Q2, GALNT7, C2orf69, RORA, MCM9, RNF2, CBR4, CD96, CASP8AP2, TAF1A, STXBP4, TUBGCP3, RP11-568K15.1, ZNF550, ZNF404, ZNF17, TMEM167A, RP11-204M4.2, CARINH, TMEM128, ATP5F1AP10, ROCK1P1,
ZNF33A, ZNF525, OSGEPL1, RP11-496H1.1, RP11-271K11.5, ADSS2, MCTP2, ARIH1, GNRHR, ZNF883, NFAT5, LRRC37A6P, HDX, RXYLT1, ZNF718, ARHGAP11B, ZNF12, RP11-160C18.2, FBXL13, FAM220A, DISC1, GUSBP1, KLHL42, LCOR, ZNF41,
MAP3K2, LRIG2, CEPT1, RAP2C, LRRC37A17P, MRPS31P4, ZNF614, P2RY1, RMP64, SMG1P6, ZNF700, SLC25A24, SLC35A3, MIS12, MTERF1, RNF217, SMAD1, EFCAB13, CECR7, LRRC8B, PGM3, BMS1P10, PPP6R3, ITPRIPL2, ZRANB1,
WEE2, STRN, RGPD2, DYNC1LI2, NANP, LTN1, RGPD6, CTDSPL2, LNX1, SNRK, TSC22D2, NPAP1, AP5M1, HEATR5A, ZNF841, L3HYPDH, FAM91A1, CHSY3, RP11-308D16.2, ZNF107, MAP4K5, MTAP, SEPTIN14P19, TMED7, CHUK,
MAP3K1, LCORL, CCNYL1, ATP10D, ZSCAN20, ZNF141, HAPSTR1, CTD-2311M21.2, PIP4P2, AC011043.1, ATF2, MYSM1, SPPL2A, UBA6, PDE6C, RASA1, RP11-814E24.3, ERLEC1P1, SNX14, CH17-64J14.4, STK31, EIF2S3, ZBTB11, BEND3P1, KRIT1,
MFAP3L, TFRC, RAB28P5, LHX4, DPY19L2P2, TM4SF18, ZBED5, NUFIP2, ZNF823, TRDC, ZNRF2, SHQ1, ERI1, ZNF493, ZNF699, WDR7, SPIN4, ZNF254, RP11-335G20.7, AGGF1, DCUN1D1, MTURN, LRRC7, PIAS2, ZNF211
